Phenotype: decreased gamma-aminobutyric acid level
Species: Mus musculus
Database: Mouse Genome Informatics, Mammalian Phenotype annotations of single-gene genotypes
Description: reduction in the amount of gamma-aminobutyric acid, a non-proteinogenic gamma-amino acid that is not incorporated into proteins and acts as the chief inhibitory neurotransmitter in the mammalian central nervous system
Identifier: MP:0030733
Synonyms: decreased 4-aminobutanoic acid level; decreased 4-aminobutyric acid level; decreased GABA level; reduced GABA level; reduced gamma-aminobutyric acid level
Parent terms: is a abnormal gamma-aminobutyric acid level

Genes whose perturbation gives this phenotype (8):
- Aspa (aspartoacylase): Aspa<tm1Mata>/Aspa<tm1Mata> PMID:14572139
- Gad1 (glutamate decarboxylase 1): Gad1<tm1Oba>/Gad1<tm1Oba> PMID:9177246; Gad1<tm1Oba>/Gad1<+> PMID:9177246
- Gad2 (glutamic acid decarboxylase 2): Gad2<tm1Bae>/Gad2<tm1Bae> PMID:9391152; Gad2<tm1Oba>/Gad2<tm1Oba> PMID:10814732; Gad2<tm1Oba>/Gad2<+> PMID:10814732
- Prodh (proline dehydrogenase): Prodh<m1Kara>/Prodh<m1Kara> PMID:10192398
- Ptprt (protein tyrosine phosphatase receptor type T): Ptprt<m1Rgsc>/Ptprt<m1Rgsc> PMID:32938684; Ptprt<tm1Sata>/Ptprt<tm1Sata> PMID:32938684
- Rora (RAR-related orphan receptor alpha): Rora<sg>/Rora<sg> PMID:6127146
- Slc25a12 (solute carrier family 25 (mitochondrial carrier, Aralar), member 12): Slc25a12<Gt(OST123999)Lex>/Slc25a12<Gt(OST123999)Lex> PMID:23216354
- Slc38a3 (solute carrier family 38, member 3): Slc38a3<m1Ingm>/Slc38a3<m1Ingm> PMID:26490457
